Compound: PD139345
Species: Homo sapiens
Database: Probes & Drugs

Targets (4):
- FAAH (fatty acid amide hydrolase): covalent; biochemical pActivity 7.31
- MGLL (monoglyceride lipase): cellular pActivity 6.86
- TRPA1 (transient receptor potential cation channel subfamily A member 1): cellular pActivity 4.78
- TRPV1 (transient receptor potential cation channel subfamily V member 1): cellular pActivity 4.1
